developmental growth (GO:0048589)
Mus musculus, miEAA, GO Annotations indirect mature

microRNAs (102):
mmu-let-7b-5p, mmu-miR-1187, mmu-miR-122-5p, mmu-miR-124-3p, mmu-miR-125b-1-3p, mmu-miR-125b-5p, mmu-miR-1264-3p, mmu-miR-126a-5p, mmu-miR-133a-3p, mmu-miR-136-5p, mmu-miR-140-3p, mmu-miR-140-5p, mmu-miR-146b-5p, mmu-miR-150-5p, mmu-miR-155-5p, mmu-miR-15a-5p, mmu-miR-16-5p, mmu-miR-17-5p, mmu-miR-181a-5p, mmu-miR-1894-5p, mmu-miR-18a-5p, mmu-miR-18b-5p, mmu-miR-1904, mmu-miR-1905, mmu-miR-1912-3p,
mmu-miR-1942, mmu-miR-1952, mmu-miR-1953, mmu-miR-195a-5p, mmu-miR-1964-5p, mmu-miR-1a-3p, mmu-miR-203-3p, mmu-miR-204-5p, mmu-miR-210-3p, mmu-miR-23b-3p, mmu-miR-23b-5p, mmu-miR-24-3p, mmu-miR-26a-5p, mmu-miR-27a-3p, mmu-miR-27b-3p, mmu-miR-297a-5p, mmu-miR-297b-5p, mmu-miR-297c-5p, mmu-miR-301b-3p, mmu-miR-3075-5p, mmu-miR-3098-3p, mmu-miR-3105-3p, mmu-miR-324-3p, mmu-miR-324-5p, mmu-miR-326-3p,
mmu-miR-329-3p, mmu-miR-340-5p, mmu-miR-343, mmu-miR-344d-3p, mmu-miR-344e-3p, mmu-miR-345-5p, mmu-miR-3473c, mmu-miR-34a-5p, mmu-miR-34b-5p, mmu-miR-362-3p, mmu-miR-362-5p, mmu-miR-369-3p, mmu-miR-374b-5p, mmu-miR-3963, mmu-miR-410-3p, mmu-miR-425-5p, mmu-miR-429-3p, mmu-miR-449a-5p, mmu-miR-466a-5p, mmu-miR-466b-5p, mmu-miR-466c-5p, mmu-miR-466d-5p, mmu-miR-466e-5p, mmu-miR-466f-3p, mmu-miR-466h-5p,
mmu-miR-466i-3p, mmu-miR-466i-5p, mmu-miR-466j, mmu-miR-466k, mmu-miR-466l-5p, mmu-miR-466m-5p, mmu-miR-466n-5p, mmu-miR-466o-5p, mmu-miR-466p-5p, mmu-miR-466q, mmu-miR-467f, mmu-miR-497a-5p, mmu-miR-497b, mmu-miR-503-5p, mmu-miR-511-3p, mmu-miR-541-5p, mmu-miR-669a-3-3p, mmu-miR-669a-3p, mmu-miR-669c-3p, mmu-miR-669m-5p, mmu-miR-669o-3p, mmu-miR-683, mmu-miR-687, mmu-miR-6908-3p, mmu-miR-741-3p,
mmu-miR-7b-5p, mmu-miR-9-5p
